Organism: Caenorhabditis elegans
Source: Alliance of Genome Resources disease annotations
Evidence codes: IEA electronic annotation

Associated genes (7):
- ftn-2 (Ferritin): implicated via orthology, IEA based on FTH1 (Hsa)
- ppcd-1 (Flavoprotein domain-containing protein): implicated via orthology, IEA based on Ppcdc (Dme)
- B0395.3 (Choline/carnitine acyltransferase domain-containing protein): implicated via orthology, IEA based on CRAT (Hsa)
- ftn-1 (Ferritin): implicated via orthology, IEA based on FTH1 (Hsa)
- ndab-1 (Acyl carrier protein): implicated via orthology, IEA based on ND-ACP (Dme)
- ndab-2 (Acyl carrier protein): implicated via orthology, IEA based on ND-ACP (Dme)
- reps-1 (REPS (RalBP1-associated Eps domain-containing protein) homolog): implicated via orthology, IEA based on REPS1 (Hsa)

Further genes annotated to more specific terms (9):
atg-18 C45B2.6 epg-6 ipla-2 ipla-3 pnk-1 pnk-4 T05G5.5 Y65B4A.8

Disease: neurodegeneration with brain iron accumulation
A neurodegenerative disease characterized by progressive iron accumulation in the basal ganglia and other regions of the brain, resulting in extrapyramidal movements, such as parkinsonism and dystonia.
Identifier: DOID:0110734
Synonyms: NBIA; neurodegeneration with brain iron accumulation (NBIA)
Parent terms: is a neurodegenerative disease; is a iron metabolism disease; is a neuroaxonal dystrophy
Child terms with annotated genes: neurodegeneration with brain iron accumulation 2A (3); neurodegeneration with brain iron accumulation 2B (3); neurodegeneration with brain iron accumulation 3 (1); neurodegeneration with brain iron accumulation 5 (2); neurodegeneration with brain iron accumulation 6 (2); pantothenate kinase-associated neurodegeneration (2)
